# Perlman syndrome

Organism: Homo sapiens
Source: Rat Genome Database disease ontology annotations
Evidence codes: EXP inferred from experiment; IAGP association of genotype and phenotype; ISS sequence or structural similarity

A syndrome characterized by polyhydramnios with neonatal macrosomia, nephromegaly, distinctive facial appearance, renal dysplasia, nephroblastomatosis, and predisposition to Wilms tumor. It shows similarities to Beckwith-Wiedemann syndrome.

Genes annotated directly (5):
- CTR9 (CTR9 component of Paf1/RNA polymerase II complex): IAGP from ClinVar; IAGP from ClinVar PMID:17576681; IAGP from ClinVar PMID:28492532
- DIS3 (DIS3 exosome endoribonuclease and 3'-5' exoribonuclease): IAGP from ClinVar PMID:25741868
- DIS3L2 (DIS3 like 3'-5' exoribonuclease 2): EXP from CTD PMID:22306653; IAGP from ClinVar; IAGP from OMIM; 11 more
- NYNRIN (NYN domain and retroviral integrase containing): IAGP from ClinVar; IAGP from ClinVar PMID:28492532
- TRIM28 (tripartite motif containing 28): IAGP from ClinVar; IAGP from ClinVar PMID:28492532

Identifier: DOID:0060476
Synonyms: DIS3L2-RELATED CONDITION; nephroblastomatosis, fetal ascites, macrosomia and Wilms tumor; nephroblastomatosis - fetal ascites - macrosomia - Wilms tumor; PRLMNS; renal hamartomas, nephroblastomatosis, and fetal gigantism
Parent terms: is a nephroblastoma; is a syndrome; is a Fetal Macrosomia
